# Protein_SALL4_20362541

Organism: Homo sapiens
Source: Harmonizome dataset ESCAPE Omics Signatures of Genes and Proteins for Stem Cells
Set type: PubMedID
Association: gene-PubMedID associations by PubMedID of publication reporting gene signature
Measurement: association by data aggregation

Genes (39):
- ACTL6A (actin like 6A)
- ARID1A (AT-rich interaction domain 1A)
- BEND3 (BEN domain containing 3)
- CHD4 (chromodomain helicase DNA binding protein 4)
- CTBP2 (C-terminal binding protein 2)
- CXXC5 (CXXC finger protein 5)
- DPF2 (double PHD fingers 2)
- ESRRB (estrogen related receptor beta)
- GATAD2A (GATA zinc finger domain containing 2A)
- GATAD2B (GATA zinc finger domain containing 2B)
- GRHL2 (grainyhead like transcription factor 2)
- HDAC1 (histone deacetylase 1)
- HDAC2 (histone deacetylase 2)
- KLF5 (KLF transcription factor 5)
- L1TD1 (LINE1 type transposase domain containing 1)
- MBD2 (methyl-CpG binding domain protein 2)
- MBD3 (methyl-CpG binding domain protein 3)
- MTA1 (metastasis associated 1)
- MTA2 (metastasis associated 1 family member 2)
- MTA3 (metastasis associated 1 family member 3)
- NACC1 (nucleus accumbens associated 1)
- POU5F1 (POU class 5 homeobox 1)
- RBBP4 (RB binding protein 4, chromatin remodeling factor)
- RBBP7 (RB binding protein 7, chromatin remodeling factor)
- SALL1 (spalt like transcription factor 1)
- SALL2 (spalt like transcription factor 2)
- SALL3 (spalt like transcription factor 3)
- SET (SET nuclear proto-oncogene)
- SMARCA4 (SWI/SNF related BAF chromatin remodeling complex subunit ATPase 4)
- SMARCB1 (SWI/SNF related BAF chromatin remodeling complex subunit B1)
- SMARCC1 (SWI/SNF related BAF chromatin remodeling complex subunit C1)
- SMARCD1 (SWI/SNF related BAF chromatin remodeling complex subunit D1)
- TFCP2 (transcription factor CP2)
- USP9X (ubiquitin specific peptidase 9 X-linked)
- VRTN (vertebrae development associated)
- WDR5 (WD repeat domain 5)
- ZBTB2 (zinc finger and BTB domain containing 2)
- ZNF143 (zinc finger protein 143)
- ZNF219 (zinc finger protein 219)

Study: PMID:20362541
